# FIP1L1 (factor interacting with PAPOLA and CPSF1) (part 1 of 5)

Organism: Homo sapiens
Source: GTRD 20.06
Method: at least one ChIP-seq meta-cluster of the factor in the promoter, -1000 to +100 bp from the transcription start site

Bound genes (13724):
A1BG, A1BG-AS1, A2M, A2M-AS1, A2ML1, AAAS, AADAT, AAGAB, AAK1, AAMDC, AAMP, AANAT, AAR2, AARS2, AARSD1, AASDH, AASDHPPT, AATBC, AATF, ABALON, ABAT, ABCA1, ABCA11P, ABCA17P, ABCA2,
ABCA3, ABCA5, ABCA7, ABCB1, ABCB10, ABCB4, ABCB6, ABCB8, ABCB9, ABCC1, ABCC10, ABCC11, ABCC12, ABCC2, ABCC3, ABCC4, ABCC5, ABCC9, ABCD1, ABCD3, ABCD4, ABCE1, ABCF1, ABCF2, ABCF3,
ABCG4, ABCG5, ABCG8, ABHD1, ABHD10, ABHD11, ABHD12, ABHD13, ABHD14A, ABHD14A-ACY1, ABHD14B, ABHD15, ABHD16A, ABHD16B, ABHD17B, ABHD18, ABHD3, ABHD4, ABHD5, ABHD6, ABHD8, ABI1, ABI2, ABI3, ABITRAM,
ABL1, ABL2, ABLIM1, ABLIM2, ABLIM3, ABO, ABR, ABRAXAS1, ABRAXAS2, ABT1, ABTB1, ABTB3, AC000035.1, AC002128.1, AC002310.2, AC002310.4, AC002470.1, AC002480.4, AC003102.1, AC004156.1, AC004233.1, AC004233.2, AC004528.2, AC004771.3, AC004771.4,
AC004801.6, AC004803.1, AC004825.2, AC004837.2, AC004839.2, AC004854.2, AC004895.1, AC004908.2, AC005224.1, AC005229.4, AC005332.1, AC005332.4, AC005342.1, AC005486.1, AC005519.1, AC005523.1, AC005696.1, AC005696.2, AC005759.1, AC005779.2, AC005785.1, AC005786.2, AC005906.2, AC005920.3, AC005954.2,
AC006111.2, AC006116.9, AC006157.1, AC006299.1, AC006449.6, AC006483.2, AC006511.4, AC006538.1, AC007029.1, AC007250.1, AC007375.3, AC007405.3, AC007493.2, AC007610.2, AC007637.1, AC007663.3, AC007686.3, AC007881.3, AC007950.2, AC008115.1, AC008406.3, AC008443.4, AC008543.5, AC008572.1, AC008608.2,
AC008622.2, AC008667.3, AC008667.4, AC008686.1, AC008734.2, AC008735.1, AC008735.2, AC008738.1, AC008738.3, AC008750.5, AC008763.1, AC008764.6, AC008825.1, AC008897.2, AC009065.1, AC009097.4, AC009118.2, AC009126.1, AC009133.2, AC009133.4, AC009163.7, AC009269.5, AC009309.1, AC009403.2, AC009570.1,
AC009720.1, AC009812.1, AC009955.4, AC009961.1, AC010198.1, AC010205.1, AC010271.2, AC010319.3, AC010325.2, AC010327.5, AC010333.3, AC010336.2, AC010504.1, AC010525.1, AC010654.1, AC010761.2, AC010761.5, AC010761.6, AC010907.2, AC010913.1, AC010973.2, AC010997.5, AC011005.4, AC011445.2, AC011461.1,
AC011466.1, AC011468.5, AC011495.3, AC011731.1, AC011815.1, AC012181.2, AC012184.1, AC012306.2, AC012313.7, AC012313.9, AC012317.1, AC012358.3, AC012368.1, AC012456.2, AC012485.1, AC012506.3, AC012615.1, AC012615.4, AC013394.1, AC013546.1, AC013726.1, AC015795.1, AC015802.4, AC015813.4, AC015849.2,
AC015912.3, AC015967.1, AC015977.2, AC016027.1, AC016257.1, AC016526.4, AC016738.1, AC016773.1, AC017083.1, AC017104.1, AC018521.2, AC018529.1, AC018553.2, AC018653.1, AC018755.1, AC018761.2, AC018766.1, AC018926.2, AC019103.1, AC019131.1, AC020611.2, AC020656.2, AC020659.2, AC020765.2, AC020910.5,
AC020978.5, AC021016.3, AC021188.1, AC021549.1, AC022007.1, AC022098.2, AC022098.4, AC022113.1, AC022146.2, AC022364.1, AC022400.2, AC022613.2, AC022784.3, AC023509.3, AC023790.2, AC024267.6, AC024651.2, AC024909.1, AC025262.1, AC025287.2, AC025287.3, AC026191.1, AC026202.3, AC026458.2, AC026471.3,
AC026471.4, AC026691.1, AC026740.1, AC026770.1, AC026803.2, AC027031.2, AC027290.1, AC027307.1, AC027644.3, AC027682.6, AC027801.1, AC034102.3, AC034102.6, AC040934.1, AC048341.2, AC051619.6, AC051619.8, AC055811.3, AC064801.1, AC067750.1, AC067930.1, AC067960.1, AC068205.2, AC068385.1, AC068473.5,
AC068580.1, AC068675.1, AC068724.1, AC068790.6, AC069148.1, AC069213.1, AC069234.5, AC069285.2, AC069503.3, AC073046.1, AC073263.2, AC073283.2, AC073314.1, AC073508.3, AC073657.1, AC073842.2, AC073862.1, AC073896.4, AC073957.1, AC074032.1, AC074044.1, AC074050.2, AC074050.3, AC074212.1, AC074389.3,
AC078802.1, AC078846.1, AC078883.2, AC078909.1, AC078929.1, AC079305.1, AC079305.3, AC079313.2, AC079336.1, AC079447.1, AC079610.1, AC080013.5, AC083843.2, AC083880.1, AC084018.1, AC084018.2, AC084024.1, AC084125.4, AC084398.2, AC084809.1, AC084864.1, AC087190.1, AC087222.1, AC087239.1, AC087289.2,
AC087292.1, AC087301.1, AC087388.1, AC087623.2, AC087741.1, AC087752.3, AC090023.2, AC090115.1, AC090360.1, AC090510.2, AC090559.2, AC090607.5, AC090826.2, AC090844.2, AC090912.1, AC091045.1, AC091133.3, AC091153.4, AC091212.1, AC091271.1, AC091564.5, AC091965.1, AC092117.1, AC092119.2, AC092119.3,
AC092120.1, AC092143.2, AC092171.4, AC092279.1, AC092675.2, AC092720.1, AC092807.3, AC092944.1, AC093152.1, AC093249.2, AC093503.1, AC093503.2, AC093512.1, AC093620.1, AC093904.1, AC096536.2, AC096649.1, AC096920.1, AC097358.2, AC097468.3, AC097532.2, AC097639.1, AC098850.2, AC098934.4, AC099343.2,
AC099508.1, AC099811.5, AC100778.3, AC100791.1, AC100793.2, AC100835.1, AC103702.1, AC103724.3, AC103952.1, AC104002.3, AC104123.1, AC104129.1, AC104184.1, AC104187.1, AC104564.2, AC104564.3, AC104564.4, AC104662.2, AC104985.1, AC105137.2, AC106028.2, AC108002.1, AC108134.2, AC108482.1, AC108488.1,
AC109597.2, AC110285.2, AC110285.5, AC110285.6, AC110769.1, AC110769.2, AC112220.2, AC112236.2, AC112907.3, AC114271.1, AC114488.3, AC114730.1, AC114956.3, AC115619.1, AC116036.2, AC117394.2, AC118553.1, AC118755.2, AC120024.1, AC121757.1, AC124057.1, AC124861.1, AC125611.3, AC126175.2, AC126773.6,
AC127002.2, AC127496.6, AC130343.2, AC131235.3, AC132872.1, AC132872.2, AC133528.1, AC133550.3, AC133552.5, AC133919.2, AC134043.2, AC134349.1, AC134682.1, AC134772.1, AC135048.3, AC135050.3, AC135050.5, AC135178.4, AC136475.3, AC137590.2, AC137630.3, AC137932.3, AC139149.1, AC139530.1, AC139887.1,
AC142472.1, AC145207.2, AC145207.7, AC145285.3, AC145285.6, AC145423.3, AC147067.1, AC211476.2, AC231533.1, AC233280.1, AC233992.3, AC242426.2, AC242426.3, AC243571.2, AC243585.2, AC244453.2, AC245014.3, AC245052.1, AC245140.2, AC254629.1, AC254633.1, ACAA1, ACAA2, ACACA, ACAD10,
ACAD11, ACAD8, ACAD9, ACADM, ACADS, ACADSB, ACADVL, ACAP2, ACAP3, ACAT1, ACAT2, ACBD4, ACBD5, ACBD7, ACCS, ACD, ACER2, ACER3, ACHE, ACIN1, ACKR2, ACLY, ACO1, ACOT11, ACOT13,
ACOT7, ACOT8, ACOT9, ACOX2, ACOX3, ACP1, ACP2, ACSF2, ACSF3, ACSL1, ACSL3, ACSL4, ACSL5, ACSL6-AS1, ACSM5, ACSS2, ACSS3, ACTB, ACTG1, ACTG1P25, ACTL6A, ACTL8, ACTMAP, ACTN1, ACTN1-DT,
ACTN2, ACTN3, ACTN4, ACTR10, ACTR1B, ACTR2, ACTR3, ACTR3C, ACTR8, ACVR1, ACVR1B, ACVR1C, ACVR2A, ACVR2B, ACVRL1, ACY1, ACYP1, ACYP2, AD000671.3, ADA, ADAD1, ADAM10, ADAM11, ADAM15, ADAM17,
ADAM22, ADAM29, ADAM8, ADAM9, ADAMTS10, ADAMTS14, ADAMTS16, ADAMTS3, ADAMTS6, ADAMTS7, ADAMTSL4, ADAMTSL5, ADAP1, ADAP2, ADAR, ADARB1, ADAT1, ADAT2, ADAT3, ADCK1, ADCK5, ADCY1, ADCY3, ADCY4, ADCY6,
ADCY6-DT, ADCY7, ADD1, ADD3, ADD3-AS1, ADGRA2, ADGRB2, ADGRB3, ADGRD1, ADGRE3, ADGRF3, ADGRG1, ADGRG3, ADGRG5, ADGRG6, ADGRL1, ADGRL1-AS1, ADGRL2, ADHFE1, ADI1, ADIPOR1, ADIPOR2, ADK, ADM, ADNP,
ADNP-AS1, ADNP2, ADO, ADORA2A, ADORA3, ADPGK, ADPRHL1, ADPRM, ADPRS, ADRA1D, ADRA2B, ADRM1, ADSL, ADSS1, ADSS2, AEBP2, AEN, AF111167.1, AF129075.2, AF213884.3, AFAP1, AFAP1L1, AFDN, AFF1, AFF3,
AFF4, AFF4-DT, AFG2A, AFG2B, AFG3L1P, AFG3L2, AFMID, AFTPH, AGA, AGAP1-IT1, AGAP3, AGBL5, AGBL5-AS1, AGFG1, AGFG2, AGGF1, AGGF1P7, AGK, AGK-DT, AGL, AGMAT, AGO1, AGO2, AGO3, AGPAT1,
AGPAT2, AGPAT3, AGPAT5, AGPS, AGPS-DT, AGRN, AGTRAP, AGXT, AHCTF1, AHCY, AHCYL1, AHCYL2, AHDC1, AHI1, AHI1-DT, AHNAK, AHRR, AHSA2P, AHSG, AIDA, AIF1L, AIFM1, AIFM2, AIFM3, AIG1,
AIMP1, AIMP2, AIRIM, AJUBA, AK4, AK6, AKAIN1, AKAP1, AKAP1-DT, AKAP10, AKAP12, AKAP17A, AKAP19, AKAP2, AKAP7, AKAP8, AKAP8L, AKAP9, AKIP1, AKIRIN1, AKNAD1, AKR1A1, AKR1B1, AKR1D1, AKR7A2,
AKT1, AKT1S1, AKT2, AKT3, AKTIP, AL008635.1, AL008718.2, AL020996.1, AL020996.3, AL020997.2, AL022157.1, AL022313.2, AL022328.1, AL023803.3, AL023806.1, AL031432.3, AL031665.2, AL031710.2, AL031717.1, AL031848.1, AL031848.2, AL033528.2, AL034428.1, AL034548.1, AL035420.3,
AL035427.1, AL049597.2, AL049780.2, AL049796.1, AL080276.2, AL096869.3, AL109614.1, AL109945.1, AL109976.1, AL110504.1, AL117335.1, AL118522.1, AL121583.1, AL121757.2, AL121761.1, AL121906.1, AL132711.1, AL132712.1, AL132857.1, AL133343.1, AL133346.1, AL133396.2, AL133406.3, AL133499.1, AL133551.1,
AL135960.1, AL136131.2, AL136131.3, AL136172.1, AL136295.2, AL136301.1, AL136309.4, AL136982.7, AL137009.1, AL137060.3, AL137798.1, AL137856.1, AL138762.1, AL138831.1, AL138831.2, AL138966.2, AL138995.1, AL139022.2, AL139035.1, AL139099.4, AL139130.1, AL139286.2, AL139288.1, AL139384.2, AL139412.1,
AL157400.5, AL157813.1, AL157888.1, AL157904.1, AL157938.2, AL158151.3, AL158152.2, AL158211.3, AL158835.2, AL160291.1, AL160408.2, AL161645.1, AL161668.1, AL161669.3, AL161756.1, AL161772.1, AL161785.3, AL161937.1, AL162171.1, AL162258.2, AL163953.1, AL352984.1, AL353622.2, AL353708.1, AL353708.3,
AL353771.1, AL353801.3, AL354707.1, AL354811.1, AL354813.1, AL354836.1, AL354861.3, AL354892.1, AL354892.2, AL355001.2, AL355075.4, AL355472.2, AL355472.3, AL355490.2, AL355802.3, AL355803.1, AL356310.1, AL356441.1, AL356488.2, AL356652.1, AL356753.1, AL356859.1, AL357033.1, AL357033.3, AL357054.3,
AL357314.1, AL358472.4, AL358613.2, AL358933.1, AL359182.1, AL359397.1, AL359710.1, AL359711.2, AL359878.1, AL360270.3, AL365295.1, AL365356.4, AL365436.2, AL390860.1, AL390866.1, AL391069.3, AL391095.3, AL392046.1, AL392172.1, AL442128.2, AL445685.1, AL449266.1, AL450344.3, AL451085.1, AL499627.1,
AL512274.1, AL512288.1, AL512598.1, AL512604.3, AL513190.1, AL513211.1, AL513320.1, AL583722.2, AL590787.1, AL592071.1, AL592166.1, AL592301.1, AL592402.1, AL596087.3, AL596094.1, AL606970.1, AL627171.1, AL645608.1, AL645608.2, AL645608.7, AL645608.8, AL645924.1, AL645939.4, AL645941.1, AL645941.3,
AL663074.1, AL691403.2, AL691432.2, AL807752.2, ALAD, ALAS1, ALCAM, ALDH16A1, ALDH1A2, ALDH1B1, ALDH1L1, ALDH2, ALDH3A2, ALDH3B1, ALDH4A1, ALDH5A1, ALDH6A1, ALDH7A1, ALDH9A1, ALDOA, ALDOC, ALG1, ALG10, ALG10B, ALG11,
ALG12, ALG13, ALG1L9P, ALG2, ALG3, ALG5, ALG6, ALG8, ALKAL1, ALKBH2, ALKBH3, ALKBH5, ALKBH6, ALKBH7, ALOX5, ALOXE3, ALPK2, ALPL, ALS2, ALS2CL, ALX4, ALYREF, AMACR, AMBP, AMBRA1,
AMD1, AMDHD1, AMDHD2, AMER3, AMFR, AMH, AMIGO1, AMIGO2, AMMECR1, AMMECR1L, AMN, AMN1, AMN1-AS1, AMOTL1, AMOTL2, AMPD3, AMZ2, AMZ2P1, ANAPC10, ANAPC11, ANAPC13, ANAPC16, ANAPC2, ANAPC4, ANAPC5,
ANGEL1, ANGEL2, ANGPTL4, ANGPTL6, ANK1, ANK2, ANKAR, ANKDD1B, ANKEF1, ANKFY1, ANKHD1, ANKHD1-DT, ANKHD1-EIF4EBP3, ANKIB1, ANKLE2, ANKMY1, ANKMY2, ANKRD10, ANKRD11, ANKRD12, ANKRD13A, ANKRD13B, ANKRD13C, ANKRD13C-DT, ANKRD13D,
ANKRD16, ANKRD17, ANKRD17-DT, ANKRD18B, ANKRD23, ANKRD24, ANKRD26, ANKRD27, ANKRD28, ANKRD29, ANKRD31, ANKRD33B, ANKRD34A, ANKRD35, ANKRD36, ANKRD36B, ANKRD37, ANKRD39, ANKRD40, ANKRD44, ANKRD45, ANKRD46, ANKRD49, ANKRD50, ANKRD54,
ANKRD55-AS1, ANKRD60, ANKRD63, ANKRD7, ANKRD9, ANKS1A, ANKS3, ANKS6, ANKZF1, ANLN, ANO10, ANO6, ANO7, ANO8, ANO9, ANP32A, ANP32B, ANP32E, ANPEP, ANTKMT, ANTXR1, ANTXR2, ANXA11, ANXA2, ANXA2R,
ANXA2R-AS1, ANXA4, ANXA5, ANXA6, ANXA9, AOPEP, AP000317.1, AP000347.2, AP000350.5, AP000547.3, AP000640.1, AP000692.2, AP000757.2, AP000769.2, AP000781.1, AP000892.1, AP000894.4, AP000911.1, AP000936.1, AP000944.1, AP001062.1, AP001062.2, AP001062.3, AP001107.2, AP001107.3,
AP001107.5, AP001160.2, AP001160.3, AP001178.1, AP001267.2, AP001363.2, AP001412.1, AP001432.1, AP001437.1, AP001453.1, AP001972.4, AP002433.1, AP002770.1, AP002807.1, AP003059.1, AP003068.1, AP003068.3, AP003119.3, AP003419.2, AP003419.3, AP003900.1, AP004609.1, AP004609.3, AP005329.3, AP006287.2,
AP006621.1, AP006623.1, AP1AR, AP1B1, AP1G1, AP1G2, AP1M1, AP1S1, AP1S2, AP1S3, AP2A1, AP2A2, AP2B1, AP2M1, AP2S1, AP3B1, AP3B2, AP3D1, AP3M1, AP3M2, AP3S1, AP3S2, AP4B1, AP4E1, AP4M1,
AP4S1, AP5B1, AP5M1, AP5S1, AP5Z1, APAF1, APBA2, APBA3, APBB1, APBB2, APBB3, APC, APC2, APCDD1L, APEH, APEX1, APEX2, APH1A, APH1B, API5, APIP, APLF, APLP1, APLP2, APMAP,
APOA1, APOA5, APOB, APOC3, APOE, APOL2, APOM, APOO, APOOL, APPBP2, APPL2, APRT, APTR, APTX, AQP11, AQP7, AQP8, AQR, ARAP1, ARAP3, ARB2A, ARCN1, AREG, ARF1, ARF3,
ARF4, ARF5, ARF6, ARFGAP1, ARFGAP2, ARFGAP3, ARFGEF1, ARFGEF1-DT, ARFGEF2, ARFIP1, ARFIP2, ARFRP1, ARG2, ARGLU1, ARHGAP1, ARHGAP12, ARHGAP17, ARHGAP18, ARHGAP21, ARHGAP22, ARHGAP26, ARHGAP27, ARHGAP28, ARHGAP31-AS1, ARHGAP32,
ARHGAP33, ARHGAP4, ARHGAP40, ARHGAP42, ARHGAP45, ARHGAP5, ARHGAP6, ARHGAP8, ARHGDIA, ARHGEF1, ARHGEF10, ARHGEF10L, ARHGEF11, ARHGEF12, ARHGEF16, ARHGEF17, ARHGEF17-AS1, ARHGEF18, ARHGEF19, ARHGEF2, ARHGEF2-AS2, ARHGEF25, ARHGEF3, ARHGEF37, ARHGEF39,
ARHGEF40, ARHGEF6, ARHGEF7, ARHGEF9, ARID1A, ARID1B, ARID2, ARID3A, ARID3B, ARID4B, ARID5A, ARID5B, ARIH1, ARIH2, ARIH2OS, ARL1, ARL14EP, ARL15, ARL16, ARL2, ARL2-SNX15, ARL2BP, ARL3, ARL4A, ARL4C,
ARL5A, ARL5B, ARL6IP1, ARL6IP4, ARL6IP6, ARL8A, ARL8B, ARL8BP1, ARLN, ARMC1, ARMC10, ARMC2, ARMC5, ARMC6, ARMC7, ARMC8, ARMC9, ARMH1, ARMH3, ARNT, ARPC1A, ARPC1B, ARPC2, ARPC3, ARPC4,
ARPC4-TTLL3, ARPC5, ARPC5L, ARPP19, ARRB1, ARRB2, ARRDC1, ARRDC2, ARRDC3, ARRDC3-AS1, ARSB, ARSD, ARSK, ART4, ART5, ARTN, ARV1, ARVCF, ASAH1, ASAH2B, ASAP2, ASAP3, ASB1, ASB16-AS1, ASB6,
ASB7, ASB8, ASCC1, ASCC2, ASCC3, ASF1A, ASF1B, ASGR1, ASH1L, ASH2L, ASIC1, ASIC4, ASL, ASNS, ASNSD1, ASPDH, ASPH, ASPHD1, ASPNAT, ASPSCR1, ASRGL1, ASS1, ASTILCS, ASTN2, ASXL1,
ASXL2, ATAD1, ATAD2, ATAD2B, ATAD3A, ATAD3B, ATAT1, ATCAY, ATE1, ATF1, ATF2, ATF3, ATF4, ATF5, ATF7, ATF7-NPFF, ATF7IP, ATF7IP2, ATG10, ATG101, ATG12, ATG13, ATG14, ATG16L1, ATG16L2,
ATG2A, ATG4B, ATG4D, ATG5, ATG7, ATG9A, ATG9B, ATIC, ATL1, ATL2, ATL3, ATM, ATMIN, ATN1, ATOSA, ATOSB, ATOX1, ATP10D, ATP11A, ATP13A1, ATP13A4, ATP1A1, ATP1A1-AS1, ATP1A3, ATP1B1,
ATP1B3, ATP23, ATP2A2, ATP2A3, ATP2B1, ATP2B1-AS1, ATP2C1, ATP4A, ATP5F1A, ATP5F1B, ATP5F1C, ATP5F1D, ATP5F1E, ATP5IF1, ATP5MC1, ATP5MC2, ATP5MC3, ATP5ME, ATP5MF, ATP5MF-PTCD1, ATP5MJ, ATP5PB, ATP5PD, ATP5PF, ATP5PO,
ATP6AP1, ATP6AP1-DT, ATP6V0A1, ATP6V0A2, ATP6V0A4, ATP6V0B, ATP6V0C, ATP6V0CP3, ATP6V0D1, ATP6V0D1-DT, ATP6V0E2, ATP6V1A, ATP6V1B1-AS1, ATP6V1B2, ATP6V1C1, ATP6V1C2, ATP6V1E2, ATP6V1F, ATP6V1G2, ATP6V1G2-DDX39B, ATP6V1H, ATP7B, ATP8A1, ATP8B1-AS1, ATP8B3,
ATP8B4, ATP9B, ATPAF1, ATPAF2, ATPSCKMT, ATR, ATRAID, ATRN, ATXN1, ATXN10, ATXN1L, ATXN2, ATXN2-AS, ATXN2L, ATXN3, ATXN7, ATXN7L3, ATXN7L3B, AUNIP, AUP1, AURKA, AURKAIP1, AUTS2, AVEN, AVL9,
AVPI1, AVPR1B, AVPR1B-DT, AXDND1, AXIN1, AXIN2, AXL, AZGP1, AZGP1P1, AZI2, AZIN1, AZU1, B2M, B3GALNT2, B3GALT1-AS1, B3GALT4, B3GALT5, B3GALT5-AS1, B3GALT6, B3GALT9, B3GAT3, B3GLCT, B3GNT3, B3GNT4, B3GNT5,
B3GNT8, B4GALNT1, B4GALT1, B4GALT1-AS1, B4GALT2, B4GALT3, B4GALT4, B4GALT5, B4GALT7, B9D1, B9D2, BABAM2, BACC1, BACE1, BACH2, BAG1, BAG3, BAG5, BAG6, BAHCC1, BAHD1, BAIAP2, BAIAP2-DT, BAIAP2L1, BAIAP2L2,
BAIAP3, BAK1, BAMBI, BANF1, BANP, BAP1, BARD1, BARHL1, BATF2, BATF3, BAX, BAZ1A, BAZ1A-AS1, BAZ1B, BAZ2A, BAZ2B, BBC3, BBIP1, BBLN, BBOF1, BBS1, BBS10, BBS2, BBS4, BBS5,
BBS7, BBS7-DT, BBS9, BCAM, BCAN, BCAN-AS2, BCAP29, BCAP31, BCAR1, BCAR3, BCAS1, BCAS3, BCAT1, BCAT2, BCCIP, BCDIN3D-AS1, BCKDHA, BCKDHB, BCKDK, BCL10, BCL2, BCL2L1, BCL2L11, BCL2L12, BCL2L13,
BCL2L2, BCL2L2-PABPN1, BCL6, BCL6B, BCL7A, BCL7B, BCL7C, BCL9, BCL9L, BCLAF1, BCOR, BCORL1, BCR, BCRP2, BCRP8, BCS1L, BDNF-AS, BEAN1, BECN1, BEND3, BEND6, BEST1, BET1, BET1L, BFAR,
BHLHA15, BHLHE23, BHLHE40, BHLHE40-AS1, BICD1, BICD2, BICDL1, BICDL2, BICRA, BICRA-AS2, BICRAL, BID, BIN1, BIN3, BIRC2, BIRC3, BIRC5, BIRC6, BISPR, BIVM, BKGD, BLCAP, BLM, BLMH, BLOC1S2,
BLOC1S3, BLOC1S4, BLOC1S5-TXNDC5, BLOC1S6, BLTP1, BLTP2, BLTP3B-DT, BMERB1, BMF, BMI1, BMP1, BMP2K, BMP2K-DT, BMP4, BMP6, BMP8A, BMP8B, BMPR1A, BMS1, BMS1P4, BMS1P4-AGAP5, BNIP1, BNIP2, BNIP3, BNIP3L,
BNIP3P1, BOD1, BOD1L1, BOLA1, BOLA2P2, BOLA3, BOLA3-DT, BOP1, BORA, BORCS5, BORCS7, BORCS8, BPHL, BPI, BPIFB2, BPNT2, BPTF, BRAF, BRAP, BRAT1, BRCA1, BRCA2, BRCC3, BRD10, BRD2,
BRD3, BRD3OS, BRD9, BRF1, BRF2, BRI3, BRI3BP, BRIX1, BRK1, BRME1, BRMS1, BROX, BRPF1, BRPF3, BRSK1, BRSK2, BRWD1, BSCL2, BSDC1, BSG, BST2, BTAF1, BTBD1, BTBD10, BTBD16,
BTBD19, BTBD2, BTBD3, BTBD9, BTD, BTF3L4, BTG1, BTG2, BTG2-DT, BTG3, BTG3-AS1, BTK, BTN2A1, BTNL12P, BTNL8, BTNL9, BTRC, BUB1, BUB1B, BUB3, BUD13, BUD13-DT, BUD23, BUD31, BX284668.6,
BX322234.2, BX323046.1, BX890604.1, BYSL, BZW1, BZW1-AS1, BZW2, C10orf143, C10orf53, C10orf67, C10orf88, C10orf88B, C10orf95-AS1, C11orf21, C11orf24, C11orf58, C11orf65, C11orf68, C11orf71, C11orf96, C11orf97, C11orf98, C12orf43, C12orf57, C12orf60,
C12orf76, C14orf119, C14orf93, C15orf40, C15orf61, C16orf46, C16orf54, C16orf86, C16orf89, C16orf95, C16orf95-DT, C17orf100, C17orf67, C17orf75, C18orf32, C18orf54, C19orf12, C19orf25, C19orf38, C19orf44, C19orf47, C19orf48P, C19orf53, C19orf67, C19orf73,
C1D, C1GALT1, C1GALT1C1, C1GALT1C1L, C1orf122, C1orf159, C1orf167, C1orf174, C1orf220, C1orf35, C1orf50, C1orf52, C1orf53, C1orf56, C1orf74, C1QBP, C1QL1, C1QL4, C1QTNF1, C1QTNF12, C1QTNF6, C1RL, C1RL-AS1, C2, C20orf144,
C20orf204, C20orf96, C21orf58, C21orf91, C22orf23, C22orf39, C22orf46P, C2CD2, C2CD2L, C2CD3, C2CD5, C2orf15, C2orf42, C2orf68, C2orf72, C2orf76, C2orf92, C3, C3orf38, C3orf52, C3orf80, C3orf86P, C4orf33, C4orf36, C4orf46,
C5orf22, C5orf24, C5orf47, C5orf63, C6orf120, C6orf136, C6orf47, C6orf52, C6orf62, C6orf89, C7orf25, C8G, C8orf33, C8orf58, C8orf76, C8orf82, C8orf88, C9orf163, C9orf40, C9orf43, C9orf78, C9orf85, CA11, CA13, CA2,
CA5A, CA5B, CA5BP1, CA9, CAAP1, CAB39, CAB39L, CABIN1, CABLES2, CABP1, CABP1-DT, CACHD1, CACNA1A, CACNA1H, CACNB3, CACTIN, CACTIN-AS1, CACUL1, CACYBP, CACYBPP3, CAD, CADM1, CADM4, CAGE1, CALB2,
CALCOCO2, CALD1, CALM1, CALM2, CALM3, CALN1, CALR, CALR3, CALU, CAMK1, CAMK2B, CAMK2D, CAMK2G, CAMK2N1, CAMK2N2, CAMKK1, CAMKK2, CAMKMT, CAMLG, CAMSAP1, CAMSAP2, CAMTA1, CAMTA2, CAND1, CAND2,
CANT1, CANX, CAP1, CAP1P2, CAPG, CAPN1, CAPN1-AS1, CAPN10, CAPN12, CAPN15, CAPN3, CAPN5, CAPN7, CAPNS1, CAPRIN1, CAPRIN2, CAPS2, CAPZA1, CAPZA2, CAPZB, CARD10, CARD19, CARD8, CARD9, CARHSP1,
CARHSP1-DT, CARM1, CARMIL1, CARMIL2, CARMIL3, CARNMT1, CARS1, CARS2, CASC3, CASD1, CASK, CASKIN2, CASP2, CASP3, CASP6, CASP7, CASP9, CAST, CASTOR1, CASTOR3P, CASZ1, CAT, CATIP, CATIP-AS1, CATSPER2P1,
CATSPERD, CATSPERG, CATSPERQ, CAV1, CAVIN2, CBFA2T2, CBFA2T3, CBFB, CBL, CBLL1, CBLL1-AS1, CBLN1, CBLN3, CBR1, CBR3-AS1, CBR4, CBX1, CBX3, CBX3P2, CBX4, CBX5, CBX6, CBX7, CBX8, CBY1,
CC2D1A, CC2D1B, CC2D2B, CCAR2, CCDC102A, CCDC102B, CCDC106, CCDC107, CCDC110, CCDC112, CCDC117, CCDC12, CCDC124, CCDC125, CCDC126, CCDC127, CCDC13, CCDC13-AS1, CCDC134, CCDC136, CCDC137, CCDC138, CCDC14, CCDC142, CCDC144NL,
CCDC146, CCDC148, CCDC150, CCDC157, CCDC163, CCDC177, CCDC18, CCDC183, CCDC24, CCDC25, CCDC3, CCDC32, CCDC34, CCDC38, CCDC43, CCDC47, CCDC51, CCDC57, CCDC59, CCDC6, CCDC61, CCDC62, CCDC63, CCDC66, CCDC68,
CCDC69, CCDC7, CCDC71L, CCDC74BP1, CCDC77, CCDC78, CCDC8, CCDC80, CCDC83, CCDC85A, CCDC85B, CCDC86, CCDC88A, CCDC88B, CCDC88C, CCDC88C-DT, CCDC9, CCDC90B, CCDC91, CCDC92, CCDC92B, CCDC93, CCDC97, CCDC9B, CCER1,
CCER2, CCHCR1, CCL20, CCL22, CCL27, CCM2, CCM2L, CCN1, CCN2, CCNB1, CCNB2, CCNC, CCND1, CCND3, CCNDBP1, CCNE1, CCNE2, CCNF, CCNG1, CCNG2, CCNH, CCNI, CCNJL, CCNK, CCNL1,
CCNL2, CCNO, CCNO-DT, CCNP, CCNQ, CCNT1, CCNT2, CCNY, CCNYL1, CCP110, CCPG1, CCR10, CCS, CCSAP, CCT2, CCT3, CCT4, CCT5, CCT6A, CCT6B, CCT6P1, CCT6P3, CCT7, CCT8, CCZ1P1,
CD101-AS1, CD109, CD151, CD164, CD248, CD274, CD2AP, CD2BP2, CD300LG, CD320, CD47, CD55, CD58, CD59, CD63, CD63-AS1, CD68, CD69, CD72, CD74, CD79B, CD81, CD81-AS1, CD83, CD8A,
CDADC1, CDAN1, CDC123, CDC14A, CDC14B, CDC16, CDC20, CDC20-DT, CDC23, CDC25B, CDC25C, CDC27, CDC34, CDC37, CDC37L1, CDC37L1-DT, CDC40, CDC42, CDC42BPA, CDC42BPG, CDC42EP1, CDC42EP2, CDC42EP3, CDC42EP4, CDC42SE1,
CDC45, CDC5L, CDC6, CDC7, CDC73, CDCA2, CDCA3, CDCA4, CDCA5, CDCA7L, CDCA8, CDH11, CDH15, CDH2, CDH23, CDH24, CDH3, CDHR2, CDIN1, CDIPT, CDIPTOSP, CDK1, CDK11A, CDK11B, CDK12,
CDK13, CDK16, CDK17, CDK18, CDK2, CDK20, CDK2AP1, CDK2AP2, CDK3, CDK4, CDK5, CDK5R1, CDK5RAP1, CDK5RAP2, CDK5RAP3, CDK6, CDK6-AS1, CDK7, CDK8, CDK9, CDKAL1, CDKL1, CDKL2, CDKL3, CDKL5,
CDKN1A, CDKN1B, CDKN1C, CDKN2AIP, CDKN2C, CDKN2D, CDKN3, CDNF, CDON, CDPF1, CDR2, CDR2-DT, CDR2L, CDRT15P3, CDS1, CDS2, CDT1, CDV3, CDYL-AS1, CEACAM1, CEACAM16-AS1, CEACAM7, CEBPA, CEBPA-DT, CEBPB,
CEBPB-AS1, CEBPE, CEBPG, CEBPZ, CELF1, CELF2, CELF3, CELF4, CELF5, CELF6, CELSR1, CELSR2, CELSR3, CEMIP, CEMIP2, CEMP1, CENATAC, CENPA, CENPB, CENPBD1P, CENPC, CENPE, CENPF, CENPH, CENPK,
CENPL, CENPM, CENPN, CENPO, CENPP, CENPS, CENPS-CORT, CENPT, CENPU, CENPW, CENPX, CEP104, CEP120, CEP126, CEP131, CEP135, CEP164, CEP170, CEP170B, CEP19, CEP192, CEP20, CEP250, CEP290, CEP295,
CEP350, CEP41, CEP43, CEP55, CEP57, CEP57L1, CEP63, CEP68, CEP70, CEP72, CEP76, CEP78, CEP83, CEP83-DT, CEP85, CEP95, CEPT1, CERCAM, CEROX1, CERS2, CERS4, CERS5, CERS6, CERT1, CES1,
CES2, CES3, CETN2, CFAP119, CFAP184, CFAP20, CFAP206, CFAP210, CFAP221, CFAP263, CFAP298, CFAP298-TCP10L, CFAP299, CFAP300, CFAP410, CFAP418, CFAP43, CFAP52, CFAP53, CFAP54, CFAP57, CFAP61, CFAP65, CFAP65-AS1, CFAP68,
CFAP69, CFAP73, CFAP74, CFAP90, CFAP96, CFAP97, CFAP99, CFB, CFDP1, CFI, CFL1, CFL1P1, CFL2, CFLAR, CGB7, CGGBP1, CGN, CGRRF1, CHAC1, CHAC2, CHADL, CHAF1A, CHAF1B, CHAMP1, CHCHD1,
CHCHD10, CHCHD2, CHCHD3, CHCHD4, CHCHD4P1, CHCHD5, CHCHD7, CHCT1, CHD1, CHD1L, CHD2, CHD4, CHD6, CHD7, CHD8, CHD9, CHDH, CHEK1, CHEK2, CHERP, CHFR, CHGB, CHIC2, CHID1, CHIT1,
CHKA, CHKB, CHKB-CPT1B, CHKB-DT, CHLSN, CHML, CHMP1A, CHMP1B, CHMP2A, CHMP3, CHMP4A, CHMP4B, CHMP4C, CHMP5, CHMP6, CHMP7, CHN1, CHN2, CHODL, CHORDC1, CHP1, CHPF, CHPF2, CHPT1, CHRAC1,
CHRNA2, CHRNA4, CHRNA5, CHRNB1, CHRNE, CHROMR, CHST10, CHST11, CHST13, CHST2, CHST3, CHSY1, CHTF18, CHTF8, CHTOP, CHUK, CHURC1, CHURC1-FNTB, CIAO1, CIAO2A, CIAO2B, CIAO3, CIB2, CIBAR1, CIBAR1-DT,
CIBAR2, CIC, CIDEB, CIDECP1, CILK1, CILP2, CIMAP3, CIMIP5, CIMIP6, CIP2A, CIPC, CIRBP, CIRBP-AS1, CIRSR, CISD1, CISD2, CISD3, CITED1, CITED2, CITED4, CIZ1, CKAP2, CKAP2-DT, CKAP2L, CKAP5,
CKB, CKLF, CKLF-CMTM1, CKMT2-AS1, CKS1B, CKS2, CLASP1, CLASP2, CLASRP, CLBA1, CLCC1, CLCF1, CLCN2, CLCN3, CLCN6, CLCN7, CLDN1, CLDN12, CLDN16, CLDN23, CLDN4, CLDN7, CLDND1, CLDND1-AS1, CLDND2,
CLEC16A, CLEC4OP, CLGN, CLHC1, CLIC1, CLIC3, CLIC4, CLINT1, CLIP1, CLIP2, CLK1, CLK2, CLK3, CLK4, CLMN, CLN3, CLN5, CLN8, CLN8-AS1, CLNS1A, CLOCK, CLP1, CLPB, CLPP, CLPSL2,
CLPTM1, CLPTM1L, CLPX, CLSTN1, CLSTN3, CLTA, CLTB, CLTC, CLTCL1, CLU, CLUH, CLUHP3, CLYBL, CMAS, CMBL, CMC1, CMC2, CMC4, CMIP, CMPK1, CMPK2, CMTM2, CMTM3, CMTM4, CMTM7,
CMTM8, CMTR1, CMTR2, CNBD2, CNBP, CNDP2, CNEP1R1, CNGA4, CNGB1, CNIH1, CNIH2, CNIH3, CNKSR1, CNKSR3, CNN1, CNN2, CNN3, CNNM2, CNNM3, CNNM4, CNOT1, CNOT10, CNOT11, CNOT12, CNOT2,
CNOT4, CNOT6, CNOT6L, CNOT7, CNOT8, CNOT9, CNP, CNPPD1, CNPY2, CNPY4, CNRIP1, CNST, CNTD1, CNTN2, CNTN4, CNTNAP1, CNTNAP2, CNTRL, COA1, COA3, COA4, COA5, COA6, COA6-AS1, COA7,
COA8, COASY, COCH, COG1, COG2, COG3, COG4, COG5, COG6, COG8, COIL, COL13A1, COL18A1, COL18A1-AS2, COL1A1, COL20A1, COL26A1, COL2A1, COL6A1, COL6A4P1, COL7A1, COL9A2, COL9A3, COLCA1, COLEC11,
COLGALT1, COMMD1, COMMD10, COMMD2, COMMD3, COMMD3-BMI1, COMMD4, COMMD5, COMMD7, COMMD8, COMMD9, COMP, COMT, COMTD1, COP1, COPB1, COPB2, COPB2-DT, COPE, COPG1, COPG2, COPS2, COPS3, COPS5, COPS6,
COPS7A, COPS7B, COPS8, COPS8-DT, COPS9, COPZ1, COPZ2, COQ10A, COQ10B, COQ3, COQ4, COQ5, COQ6, COQ7, COQ7-DT, COQ8A, COQ8B, CORO1A, CORO1C, CORO2A, CORO6, CORO7, CORO7-PAM16, COSMOC, COTL1,
COX10, COX10-DT, COX11, COX14, COX15, COX16, COX17, COX18, COX19, COX20, COX4I1, COX5A, COX5B, COX6B2, COX6C, COX6CP7, COX7A2, COX7C, COXFA4, COXFA4L3, CPAMD8, CPAP, CPB2-AS1, CPD, CPE,
CPEB2, CPEB2-DT, CPEB3, CPEB4, CPED1, CPLANE2, CPLX2, CPNE1, CPNE2, CPNE5, CPNE7, CPNE8, CPPED1, CPQ, CPSF1, CPSF2, CPSF3, CPSF4, CPSF4L, CPSF6, CPSF7, CPT1B, CPT1C, CPT2, CPTP,
CR1, CR2, CRABP2, CRACD, CRACR2A, CRACR2B, CRADD, CRAT, CRB2, CRBN, CRCP, CREB1, CREB3, CREB3L2, CREB3L4, CREBBP, CREBRF, CREBZF, CRELD1, CRELD2, CREM, CRIM1, CRIP1, CRIP2, CRIPT,
CRISPLD2, CRK, CRKL, CRLF1, CRLF3, CRLS1, CRNKL1, CROCC, CROCCP2, CROCCP3, CROT, CRTAP, CRTC1, CRTC2, CRTC3, CRTC3-AS1, CRY1, CRY2, CRYBG1, CRYBG2, CRYBG3, CRYL1, CRYM, CRYZ, CS,
CSAD, CSDE1, CSE1L, CSE1L-DT, CSGALNACT2, CSGALNACT2-DT, CSHL1, CSK, CSKMT, CSNK1A1, CSNK1D, CSNK1E, CSNK1G2, CSNK1G3, CSNK2A1, CSNK2A2, CSNK2B, CSPG5, CSPP1, CSRNP2, CSRNP3, CSRP1, CSRP1-AS1, CSRP2, CST3,
CSTB, CSTF1, CSTF2, CSTF2T, CSTF3, CSTF3-DT, CSTPP1, CT62, CT70, CTBP1, CTBP1-DT, CTBP2, CTBS, CTCF, CTCFL, CTDNEP1, CTDP1, CTDSP1, CTDSP2, CTDSPL2, CTF1, CTH, CTNNA1, CTNNA1-AS1, CTNNB1,
CTNNBL1, CTNND1, CTNS, CTPS1, CTPS2, CTSA, CTSB, CTSC, CTSD, CTSF, CTSH, CTSL, CTSV, CTSZ, CTTN, CTTNBP2, CTTNBP2NL, CTU2, CTXN1, CU104787.1, CUEDC1, CUEDC2, CUL1, CUL2, CUL3
